Set: Cystadenocarcinoma, Serous
Species: Homo sapiens
Database: Enrichr library DisGeNET
Set type: genes associated with a disease
Resource: https://www.disgenet.org

Genes (85):
- TICAM2 (TIR domain containing adaptor molecule 2)
- DAB2 (DAB adaptor protein 2)
- PTPA (protein phosphatase 2 phosphatase activator)
- ABCA13 (ATP binding cassette subfamily A member 13)
- WT1-AS (WT1 antisense RNA)
- POU5F1 (POU class 5 homeobox 1)
- AKT1 (AKT serine/threonine kinase 1)
- SPP1 (secreted phosphoprotein 1)
- TNXB (tenascin XB)
- SRA1 (steroid receptor RNA activator 1)
- FBXW7 (F-box and WD repeat domain containing 7)
- POLH (DNA polymerase eta)
- PPP2R1A (protein phosphatase 2 scaffold subunit Aalpha)
- P2RX5 (purinergic receptor P2X 5)
- CLDN3 (claudin 3)
- AR (androgen receptor)
- TP53 (tumor protein p53)
- ALK (ALK receptor tyrosine kinase)
- PIK3CA (phosphatidylinositol-4,5-bisphosphate 3-kinase catalytic subunit alpha)
- NR5A2 (nuclear receptor subfamily 5 group A member 2)
- EPCAM (epithelial cell adhesion molecule)
- ZNRD2 (zinc ribbon domain containing 2)
- EGFR (epidermal growth factor receptor)
- AMH (anti-Mullerian hormone)
- NEK11 (NIMA related kinase 11)
- CHEK2 (checkpoint kinase 2)
- LAPTM4B (lysosomal protein transmembrane 4 beta)
- ALDH1A1 (aldehyde dehydrogenase 1 family member A1)
- MIR29B1 (microRNA 29b-1)
- PIK3CD (phosphatidylinositol-4,5-bisphosphate 3-kinase catalytic subunit delta)
- CLDN4 (claudin 4)
- AHR (aryl hydrocarbon receptor)
- MSLN (mesothelin)
- PIK3CB (phosphatidylinositol-4,5-bisphosphate 3-kinase catalytic subunit beta)
- FOLR1 (folate receptor alpha)
- BBC3 (BCL2 binding component 3)
- MIR29B2 (microRNA 29b-2)
- BAG3 (BAG cochaperone 3)
- RASSF1 (Ras association domain family member 1)
- NEURL1 (neuralized E3 ubiquitin protein ligase 1)
- TMED7-TICAM2 (TMED7-TICAM2 readthrough)
- MAGEA3 (MAGE family member A3)
- ABCA4 (ATP binding cassette subfamily A member 4)
- BCL2 (BCL2 apoptosis regulator)
- PTEN (phosphatase and tensin homolog)
- NME1 (NME/NM23 nucleoside diphosphate kinase 1)
- TMED7 (transmembrane p24 trafficking protein 7)
- CDK2 (cyclin dependent kinase 2)
- SPARC (secreted protein acidic and cysteine rich)
- BMAL1 (basic helix-loop-helix ARNT like 1)
- BRCA2 (BRCA2 DNA repair associated)
- SLC3A2 (solute carrier family 3 member 2)
- CCL25 (C-C motif chemokine ligand 25)
- DHCR24 (24-dehydrocholesterol reductase)
- PAX2 (paired box 2)
- MIR34A (microRNA 34a)
- CCR9 (C-C motif chemokine receptor 9)
- SHBG (sex hormone binding globulin)
- TYMP (thymidine phosphorylase)
- CA2 (carbonic anhydrase 2)
- CCNE1 (cyclin E1)
- MAGEA1 (MAGE family member A1)
- MIR152 (microRNA 152)
- VEGFA (vascular endothelial growth factor A)
- MYC (MYC proto-oncogene, bHLH transcription factor)
- PTGS2 (prostaglandin-endoperoxide synthase 2)
- ERBB2 (erb-b2 receptor tyrosine kinase 2)
- ESR1 (estrogen receptor 1)
- CD59 (CD59 molecule (CD59 blood group))
- PSD4 (pleckstrin and Sec7 domain containing 4)
- BRCA1 (BRCA1 DNA repair associated)
- MAGED4 (MAGE family member D4)
- SLC25A20 (solute carrier family 25 member 20)
- PDCD4 (programmed cell death 4)
- MAGED4B (MAGE family member D4B)
- DPP4 (dipeptidyl peptidase 4)
- IFI27 (interferon alpha inducible protein 27)
- DCTN6 (dynactin subunit 6)
- MAP2K7 (mitogen-activated protein kinase kinase 7)
- PSMD9 (proteasome 26S subunit, non-ATPase 9)
- PIK3CG (phosphatidylinositol-4,5-bisphosphate 3-kinase catalytic subunit gamma)
- EGF (epidermal growth factor)
- NEU1 (neuraminidase 1)
- SOX7 (SRY-box transcription factor 7)
- PGR (progesterone receptor)
